Organism: Drosophila melanogaster
Source: Alliance of Genome Resources disease annotations
Evidence codes: IEA electronic annotation

Associated genes (12):
- SdhBL (Succinate dehydrogenase, subunit B (iron-sulfur)-like): implicated via orthology, IEA based on SDH2 (Sce)
- mt:ND3: implicated via orthology, IEA based on MT-ND3 (Hsa)
- PolG1 (DNA polymerase gamma subunit 1): implicated via orthology, IEA based on POLG (Hsa)
- ValRS-m: implicated via orthology, IEA based on VAS1 (Sce)
- COX6B (Cytochrome c oxidase subunit 6B): implicated via orthology, IEA based on COX12 (Sce)
- SdhB (Succinate dehydrogenase, subunit B (iron-sulfur)): implicated via orthology, IEA based on SDH2 (Sce)
- ATP7 (ATP7): implicated via orthology, IEA based on Atp7a (Mmu)
- ValRS (Valyl-tRNA synthetase): implicated via orthology, IEA based on VAS1 (Sce)
- Opa1 (Optic atrophy 1): implicated via orthology, IEA based on MGM1 (Sce)
- levy (levy): implicated, CEA (levy<1>|Df(2R)levy<3>) PMID:17435251; CEA (levy<1>) PMID:17435251; CEA (levy<1>|Df(2R)levy<2>) PMID:17435251
- mt:ATPase6: implicated, CEA (mt:ATPase6<1>) PMID:16421301; CEA (mt:ATPase6<1>) PMID:21991365; CEA (mt:ATPase6<1>) PMID:30868108; 1 more
- Cox11 (Cytochrome c oxidase copper chaperone COX11): implicated via orthology, IEA based on COX11 (Sce)

Further genes annotated to more specific terms (20):
CG13018, CG30100, Eglp2, mt:CoIII, CG3803, CG42376, RnrS, Eglp4, bib, mt:ND5, Drip, CG7506, Fbxl4, AIF, mt:ND1, Scox, CG3021, Eglp1, Mrm2, ScsbetaA

Disease: mitochondrial encephalomyopathy
A heterogenous group of disorders characterized by alterations of mitochondrial metabolism that result in muscle and nervous system dysfunction. These are often multisystemic and vary considerably in age at onset (usually in the first or second decade of life), distribution of affected muscles, severity, and course. (From Adams et al., Principles of Neurology, 6th ed, pp984-5)
Identifier: DOID:890
Synonyms: mitochondrial encephalomyopathies
Parent terms: is a mitochondrial myopathy; is a Metabolic Brain Diseases
Child terms with annotated genes: COX deficiency, infantile mitochondrial myopathy (4); mitochondrial complex V (ATP synthase) deficiency nuclear type 2 (1); Alpers-Huttenlocher syndrome (6); mitochondrial DNA depletion syndrome 5 (1); mitochondrial DNA depletion syndrome 8A (1); mitochondrial DNA depletion syndrome 13 (1); mitochondrial DNA depletion syndrome 14 (1); combined oxidative phosphorylation deficiency 7 (1); combined oxidative phosphorylation deficiency 6 (1); MERRF Syndrome (1); MELAS syndrome (4)
